pharyngeal epithelium
Homo sapiens, Harmonizome dataset TISSUES Text-mining Tissue Protein Expression Evidence Scores

Epithelium lining the pharynx consisting largely of simple columnar epithelium with a short segment (1mm) of stratified squamous epithelium on the ventral side. (BRENDA Tissue and Enzyme Source Ontology, BTO_0005240)

Set type: tissue
Association: protein-tissue associations from automated text-mining of biomedical literature
Measurement: association by text-mining

Genes (61):
- RSPH1 (radial spoke head component 1)
- MIR363 (microRNA 363)
- PAX9 (paired box 9)
- WNT9A (Wnt family member 9A)
- GCM2 (GCM transcription factor 2)
- LGALS8 (galectin 8)
- LHX6 (LIM homeobox 6)
- PAX1 (paired box 1)
- GALE (UDP-galactose-4-epimerase)
- HHEX (hematopoietically expressed homeobox)
- STATH (statherin)
- ADSL (adenylosuccinate lyase)
- CXCL9 (C-X-C motif chemokine ligand 9)
- FGF1 (fibroblast growth factor 1)
- PGLYRP1 (peptidoglycan recognition protein 1)
- MIR31 (microRNA 31)
- DNAJC5 (DnaJ heat shock protein family (Hsp40) member C5)
- AMY1C (amylase alpha 1C)
- AMY1B (amylase alpha 1B)
- AMY1A (amylase alpha 1A)
- BTNL2 (butyrophilin like 2)
- FRS2 (fibroblast growth factor receptor substrate 2)
- A4GALT (alpha 1,4-galactosyltransferase (P1PK blood group))
- DDIT3 (DNA damage inducible transcript 3)
- CAMP (cathelicidin antimicrobial peptide)
- TBX3 (T-box transcription factor 3)
- FOXN1 (forkhead box N1)
- SPRY1 (sprouty RTK signaling antagonist 1)
- ZFPM1 (zinc finger protein, FOG family member 1)
- PTAFR (platelet activating factor receptor)
- CXCL8 (C-X-C motif chemokine ligand 8)
- FN1 (fibronectin 1)
- PRF1 (perforin 1)
- ZP2 (zona pellucida glycoprotein 2)
- SERPIND1 (serpin family D member 1)
- TLR3 (toll like receptor 3)
- PITX2 (paired like homeodomain 2)
- NOD1 (nucleotide binding oligomerization domain containing 1)
- DEFB4A (defensin beta 4A)
- PDLIM7 (PDZ and LIM domain 7)
- CXCL11 (C-X-C motif chemokine ligand 11)
- PAX8 (paired box 8)
- DLK1 (delta like non-canonical Notch ligand 1)
- CFH (complement factor H)
- FGF4 (fibroblast growth factor 4)
- GDF5 (growth differentiation factor 5)
- FGF8 (fibroblast growth factor 8)
- CXCL2 (C-X-C motif chemokine ligand 2)
- LGALS7 (galectin 7)
- TYRO3 (TYRO3 protein tyrosine kinase)
- MYF5 (myogenic factor 5)
- TBX1 (T-box transcription factor 1)
- CD46 (CD46 molecule)
- NOD2 (nucleotide binding oligomerization domain containing 2)
- TLR2 (toll like receptor 2)
- RAG1 (recombination activating 1)
- TUBA1A (tubulin alpha 1a)
- LAMP1 (lysosome associated membrane protein 1)
- NKX2-1 (NK2 homeobox 1)
- TGFBR2 (transforming growth factor beta receptor 2)
- TLR7 (toll like receptor 7)
